Organism: Danio rerio
Source: Gene Ontology annotations
Aspect: biological process
Further genes annotated only to more specific terms: 312
Evidence codes: IBA biological aspect of ancestor; IDA direct assay; IEA electronic annotation; IGI genetic interaction; IMP mutant phenotype; IPI physical interaction

Genes annotated directly (5):
- capn3b (calpain 3b): acts upstream of or within, IGI with ZFIN:ZDB-GENO-100414-18, ZFIN:ZDB-MRPHLNO-130613-2 PMID:23357851 | involved in, IDA PMID:30773582; IMP PMID:30773582
- psmb1 (proteasome 20S subunit beta 1): involved in, IEA; IBA
- rnf123 (ring finger protein 123): involved in, IBA; IEA
- rock2a (rho-associated, coiled-coil containing protein kinase 2a): acts upstream of or within, IPI with UniProtKB:P36896 PMID:19509062; IPI with UniProtKB:P36897 PMID:19509062
- utp25 (UTP25 small subunit processor component): acts upstream of or within, IGI with ZFIN:ZDB-GENO-100414-18, ZFIN:ZDB-MRPHLNO-130613-2 PMID:23357851

Genes annotated directly: involved in, IEA (14):
- lonp1 (lon peptidase 1, mitochondrial)
- gba1 (glucosylceramidase beta 1)
- psmb9a (proteasome 20S subunit beta 9a)
- stub1 (STIP1 homology and U-Box containing protein 1)
- psmb10 (proteasome 20S subunit beta 10)
- ubr1 (ubiquitin protein ligase E3 component n-recognin 1)
- ubr2 (ubiquitin protein ligase E3 component n-recognin 2)
- ddi2 (DNA-damage inducible protein 2)
- ide (insulin degrading enzyme)
- psmb11a (proteasome 20S subunit beta 11a)
- psmb7 (proteasome 20S subunit beta 7)
- psmb13a (proteasome 20S subunit beta 13a)
- lonp2 (lon peptidase 2, peroxisomal)
- cul2 (cullin 2)

Genes annotated directly: involved in, IBA (14):
si:dkey-239j18.3, ctslb.4, ctslb, clpxb, clpxa, tmprss7, si:dkey-239j18.2, cts12, tmprss3b, pitrm1, ctss1, zgc:110239, ctss2.2, ctsla

GO term: protein catabolic process
The chemical reactions and pathways resulting in the breakdown of a protein by the destruction of the native, active configuration, with or without the hydrolysis of peptide bonds.
Identifier: GO:0030163
Synonyms: cellular protein breakdown; cellular protein catabolic process; cellular protein catabolism; cellular protein degradation; protein breakdown; protein catabolism
Parent terms: is a macromolecule catabolic process; is a protein metabolic process
Child terms with annotated genes: protein quality control for misfolded or incompletely synthesized proteins (7); glycoprotein catabolic process (10); protein catabolic process in the vacuole (4); proteasomal protein catabolic process (177); modification-dependent protein catabolic process (279); mitochondrial protein catabolic process (1); lipoprotein catabolic process (4); chaperone-mediated autophagy (1); protein catabolic process at synapse (1); insulin catabolic process (2)
